Organism: Homo sapiens
Source: UniBind robust binding sites (part 1 of 13)
Method: ChIP-seq peaks with a well-placed motif match, within 1000 bases of a transcription start site; from most of the collection's experiments

Genes with a site, most supported first (31672):
LOC124902923, AC079414.3, CYP3A43, ENSG00000234076, TPRG1, LOC102723690, ENSG00000250357, FAM107B, ZNF341, LOC124904890, GREB1, AC009229.2, AL158071.4, PHF8, C1orf116, EPN1, ENSG00000255669, LOC105373682, AC129492.2, AC005920.4, AC012442.2, AC129510.1, ARLNC1, EVA1C, COLCA1,
SMARCD2, AC012360.2, AC019197.1, COBLL1, TP53TG1, ENSG00000273623, ENSG00000276185, ENSG00000270997, LINC00940, RN7SL494P, LINC01169, AP002755.1, GABRB3, SPINT3, ASPH, AC099788.1, STON2, ENSG00000290544, WNT7B, LINC01985, LINC03107, ENSG00000231170, SPIDR, ENSG00000251495, RPL21P65,
AKAP7, IL22RA2, CHRNA2, ENSG00000289159, MAP3K6, DNM1L, CLDN10, AC006947.1, RN7SL342P, G3BP2, AL445309.1, PGC, CDHR3, AL162585.1, ZNF22, AC063962.1, MME, MKLN1, ENSG00000255280, RPL35P3, AL161449.2, MIR3978, PRKACB, SMOX, PKD2,
AC053545.1, ZBED3-AS1, ENSG00000279370, ENSG00000285219, RPL19P14, AC012178.1, ENSG00000261617, ENSG00000264458, PSMD8, DBI, C2orf76, ANKRD55-AS1, TEX36, LOC283038, ENSG00000260173, ENSG00000227028, MAGI1, SLC13A1, RPL32P20, DNASE2B, MIR4256, ENSG00000235957, LOC105370728, ENSG00000279218, LOC105369292,
AL023754.2, HK1, LTBR, ENSG00000245750, LOC105374088, C4orf51, AC010280.1, SCNN1A, FRY, NFKBIA, GNAL, CCDC68, PLA2G4C-AS1, RFPL4AP4, ENSG00000249238, CDKN1A, LINC03007, RHOBTB2-AS1, LOC102724768, REP15, FAM174B, ZNF547, TRAPPC2B, ENSG00000268133, MIR1302-4,
SCAT8, AC087518.1, LINC01235, STXBP1, AL589990.1, TMT1A, ENSG00000289695, LOC105369911, LRRC36, CLDN8, LINC00160, DHX36, ENSG00000286452, ENSG00000253552, SUMO2P19, NIBAN2, ENSG00000231622, RPL21P26, LOC105376380, AC079296.2, MOGAT2, ENSG00000214900, PRKCH-AS2, CIAO3, NEDD4L,
LOC105377329, FKBP5, LOC105377953, AC005999.1, ENSG00000287829, GOLGA3, AC091180.3, MBNL1-AS1, SLC2A9-AS1, ADH1C, AC097372.1, ENSG00000249494, RPS25P7, ENSG00000229751, RNU6-952P, ENSG00000240121, TPT1, DAAM1, ENSG00000261265, OTOR, ENSG00000240216, GOLPH3, ENSG00000272086, ENSG00000250629, HSD17B4,
ENSG00000290729, MIR5700, ENSG00000170919, AL163541.1, CYTH1, UBA2, DMC1, RNU6-806P, LOC105375170, ENSG00000228918, SPTBN2, IGF1, AL138963.4, LOC100131496, APOD, RPL7AP26, TUBAP10, AL050331.2, TSPAN33, PHACTR4, DNAJB3, CCN5, HOPX, TILRLS, MIR589,
AL355306.2, AC087379.2, WASHC3, ENSG00000271180, AC022166.2, DEFB132, ENSG00000230212, ENSG00000219453, NAT1, SLC20A2, ZDHHC9, ENSG00000272865, RNY3P7, AL049839.3, CRTC1, ERVK3-1, ENSG00000229550, EDN3, UTS2B, LNPEP, PITHD1, BCAR3, ENSG00000258829, ENSG00000259699, IFT140,
AC135050.5, PER1, PTPRM, MEMO1, MIR99AHG, ANKRD28, TIPARP, KIAA0825, AC025766.1, SLF1, EPHA7, ENSG00000289081, MED30, ENSG00000289437, LINC02289, KAT8, MT1X, ENSG00000259827, ENSG00000260851, LOC124904242, MAP4K3, Y_RNA, HMGCR, AC019209.3, FGD4,
SPIC, RNU6-864P, ENSG00000226808, ENSG00000284809, ENSG00000270632, ZNF23, MCEE, MPHOSPH10, F13A1, SLC18B1, AC120036.5, ATP6V1G1, PHF19, RERE, ZRANB2-DT, LINC02658, ENSG00000270868, KMT2D, ENSG00000273586, GP2, CNTNAP4, AC087393.2, AC110926.2, TTC21B, RHOH,
SLC25A6P6, ENSG00000254583, ENSG00000264714, PARTICL, ENSG00000145391, TNS3, NACA4P, TRIB1, AL096803.4, MIR8087, LINC02727, AC148477.10, POLR3E, ADAMTS18, AC025284.1, ENSG00000227036, AP005137.2, TRAPPC8, ENSG00000267088, MIR8074, AC062037.3, ENSG00000224080, AMTN, AC112236.2, RPS12,
ZFAND5, ENSG00000288865, SLC39A1, LOC105369908, SYNE2, SETBP1, LOC124902108, ENSG00000232912, PKN2-AS1, ENSG00000203804, ENSG00000289457, AL121929.1, ENSG00000280138, LCP1, AC048383.1, SELENOS, SNORD71, MIR193A, AC003101.2, DCAF1, SLC15A2, ENSG00000249055, LINC03122, AL358472.3, AL513303.1,
CD82, RNASE12, SNX33, MYLK3, C1QTNF1, AP001172.2, LINC02230, ARHGAP26, IFRD1, DECR1, SYBU, ENSG00000231809, CREB3L4, ENSG00000231648, PNLIPRP3, ENSG00000290593, FOXP1, ERICH6, ERICH6-AS1, CTAGE13P, MTUS1, TKTL1, MRGPRX13P, CNOT12, ENSG00000255369,
ENSG00000279283, ZNF624, AC098850.2, LOC124900395, ENSG00000248895, SIN3B, LOC105373352, CERS6-AS1, ENSG00000227946, ENSG00000236445, AC012485.2, ENSG00000253801, EXOSC8P1, SDR16C6P, DERL1, MTARC1, ENSG00000286231, RNU6-1008P, LINC01132, ENSG00000166272, ENO4, AP003501.1, ANO6, SYT17, ENSG00000267624,
TTC39C, SAMMSON, LINC00886, ENSG00000240875, AC026408.1, RPS24P12, AL122010.1, LOC124902403, AP000781.1, AC023310.4, IQCH, ENSG00000231362, CXCL8, RN7SKP244, RPL35AP14, ENSG00000249352, AC008897.2, ENSG00000286429, AL512652.1, MIR9-3HG, ENSG00000279123, ENSG00000225067, ENSG00000233868, SETD5, AC099332.1,
RPS8P5, TM4SF1, TM4SF1-AS1, MAPK10, ATF6, ATF6-DT, ENSG00000226750, ENSG00000289903, AC091180.5, ENSG00000228670, LOC124906380, TPD52L1, MIR1273C, HEPACAM2, AC009686.1, RPS20P23, POU5F1B, LINC00836, LOC124900609, G2E3-AS1, KRTAP9-6, CANT1, ENSG00000251309, MIR578, ZNF394,
MIR4422HG, NFIA, RPS10P8, RNA5SP371, JPH4, CYP46A1, AC092078.1, AC118658.1, USP29, DNPEP, SUN2, ENSG00000251279, CTXN3, ENSG00000251583, ENSG00000288959, ENSG00000242552, ENSG00000279086, ENSG00000254342, ENSG00000286878, TPD52, ENSG00000244619, ENSG00000227953, LRP10, ENSG00000259630, PRICKLE2,
NXPE3, LINC02029, LOC646012, RNU6-1079P, FGL2, ENSG00000276418, ASH1L, ENSG00000238041, RCBTB1, ATL1, ENSG00000263798, AC018521.2, RFX8, LRRFIP2, ENSG00000289118, SMARCAD1, SMARCAD1-DT, AC008703.1, LINC03211, EGFR, ENSG00000223624, LOC101926907, ENSG00000290013, LINC00867, ASCL4,
ENSG00000276107, AC020978.5, LINC01443, ZNF302, AL096799.1, BCAS1, AP006748.1, SMIM15, ENSG00000250602, AC008601.1, DNAH8, ENSG00000225384, LEPR, DDX10P1, PIK3C2G, GMFB, AC027279.1, TMIGD1, GAPDHS, PHKBP1, AC006076.1, AP001439.1, PRAME, PRAME-AS, Z97192.4,
ENSG00000273356, ENSG00000243675, ENSG00000244331, TBC1D9B, DNAJC5B, ENSG00000286670, SH3KBP1, SELENBP1, PSMD8P1, AC099066.1, PAX6, ENSG00000281880, SLITRK6, SLC7A8, MAP4K5, HISLA, ENSG00000260782, THAP4, LOC284788, ENSG00000226243, PCSEAT, SLC25A26, CXCL13, ARHGAP24, ELF2,
MIR4455, ENSG00000237065, ENSG00000196295, LGI3, MPDZ, AL136115.1, LINC01767, LOC105370315, ENSG00000179362, HSD17B2, SPECC1, ENSG00000279066, DHRS9, ENSG00000234061, LINC01370, AP000477.1, FAM107A, LOLI1, ENSG00000215110, SLC7A11, ENSG00000233943, LINC01203, GNB1, ENSG00000253086, CHD1L,
LOC101928628, VWA2, TSPAN9, ENSG00000256237, ENSG00000258565, DGLUCY, RNU6-90P, ZNF287, ENSG00000267653, NRTN, ENSG00000269837, HPN, KLK2, RN7SL211P, ENSG00000232594, EPB41L1, ENSG00000237555, BCL2L13, AC007620.2, DNAH5, ENSG00000253438, DELEC1, OR51A2, ZP1, KIF21A,
LOC124903045, AC005519.1, EFL1, ENSG00000260678, ENSG00000279692, TGIF1, ENSG00000289136, ISX, GMPS, AASS, ENSG00000234418, RPL35P6, SLC45A4, ENSG00000231697, OMA1, RNA5SP23, ENSG00000227179, CIART, ENSG00000289041, ENSG00000227141, ENSG00000236136, CAPN2, MSMB, ENSG00000278992, ENSG00000256221,
DHRS7, ADSS1, PDCD6IPP2, RPL21P122, SMC6, LOC102723413, GNB4, SDHAP2, CLNK, LINC01093, VTRNA1-2, MYLK4, RAET1E, ENSG00000285991, SLC26A7, ENSG00000237553, AL162386.2, RPL7AP47, WDR13, SLC19A2, Z99572.1, MTARC2, OR7E47P, RNU6-361P, ENSG00000225746,
ENSG00000259023, MT2A, LINC02139, RPL21P35, FBXO38, SLC2A12, HOXA10, GRB10, CSGALNACT1, LINC00964, ABHD17B, SORT1, GPR161, AL365356.1, LINC01559, MIR654, MIR300, MIR376B, MIR376A1, ENSG00000259665, ENSG00000259380, LOC105370777, AC107241.1, ENSG00000260057, ENSG00000291165,
CASP8, ENSG00000244541, LOC101927259, ENSG00000231113, CLDN4, AC003988.1, AC006967.2, ENSG00000254314, LOC105375743, TRPM3, C9orf85, ENSG00000165121, AL807752.2, DIPK1A, RNU4-75P, AC012038.1, LNCOG, ERP29, AP4S1, MIR376A2, PHGR1, AC130650.2, TOMM20P3, AC007996.1, PUM2,
TNK2, RFESD, UNC5A, CMAHP, LOC100505985, AC007036.2, ENSG00000281039, ALDH4A1, MTF2, TXNIP, RPL23AP23, LOC100506929, RPL7AP82, MICAL2, EHF, CEP57, PPP4R3A, RNU5B-1, ENSG00000289017, AP2B1, KRT10, MKS1, LOC105371841, ENSG00000265907, DTNA,
COMT, TRNT1, TASOR, ADGRG7, SLAIN2, UGT2B15, AP3S1, IL20RA, CITED2, CYP51A1, HILPDA, HILPDA-AS1, ENSG00000273184, CREB3L2-AS1, MID1, AL035416.1, PPP1R12B, AP002893.1, ENSG00000254607, LMNTD1, SNRPN, SLC30A4, LINC02186, AC010761.4, PAK4,
ADNP, ENSG00000130703, CAPN7, FAM13A, GLULP1, ENSG00000270560, SLC22A23, MIR3692, GIMAP2, POP1, RIDA, MIR3153, GLOD5, ENSG00000270619, SMPDL3B, ALDH3B2, RNU7-59P, RPL19P17, ENSG00000279976, AL135878.1, ECI1, RPL21P34, PKIG, AP001063.1, CTNNB1,
ZBTB20-AS5, LOC107986178, UGT2B26P, ENSG00000242602, ENSG00000237947, FO393415.3, CASD1, AC009365.4, SNAI2, ENSG00000288761, SLC31A2, C11orf97, AC006197.2, TMTC2, ANKS1B, AC078916.1, AC073575.2, DOCK9, MIS18BP1, IGHVIII-47-1, ENSG00000259301, RANGRF, LIPG, AC020922.4, LIMS1-AS1,
CRKL, ATP2C1, AC131211.1, AP2M1, AC022498.1, ENSG00000289201, LINC02511, SELENOP, TMEM232, SERPINB6, RPL21P72, AC234917.1, TMC1, STPG3, KCND3-IT1, NUP98, PARP11, VDR, KRT4, AC091214.1, BLTP3B, ENSG00000236053, RN7SL2, AL627171.1, ENSG00000282885,
AC073657.1, PSMA4, SAXO2, POLG, POLG-DT, AC009088.3, MSI2, HID1, RNA5SP456, ENSG00000288919, ENSG00000287886, KRTAP20-4, LOC124900476, AC117462.1, HGD, MCCC1, ENSG00000214145, TBC1D1, ENSG00000271538, ENSG00000248517, ENSG00000279460, LINC02160, CCNG1, GNMT, SGK1,
AIRN, GLI3, ENSG00000179420, ENSG00000290761, LOC124901859, MTUS1-DT, LINC02845, AL591845.1, DDAH1, MROH9, ENSG00000231424, AL512770.1, LINC01435, ENSG00000230165, LNC-RHL1, ENSG00000259106, GABRG3, RNU7-195P, RNA5SP442, LINC01987, MIR4319, AC104653.2, DARS1-AS1, SSR4P1, LMOD3,
LINC00870, MRPL42P6, LOC124900562, ENSG00000249956, ARHGEF38, ENSG00000250522, RN7SL382P, MIR4799, LINC01485, ENSG00000274813, SQSTM1, RNF182, AL022726.1, RN7SKP223, SLEAR, ENSG00000228352, TTC39A, DCAF8-DT, NRP1, BUD13-DT, ENSG00000255356, ENSG00000257599, MIR3198-2, ENSG00000245904, BTG1,
UQCC6, NOL3, ENSG00000279361, AC097641.2, SEPTIN9, UGT2B7, ENSG00000286882, LARP1, MCM7, PVT1, PRPF18, AL356113.1, FRMPD2, BRK1P2, PAPLN, ENSG00000258774, IGHV3-22, PDCD6IPP1, TNFSF13, AC016876.3, ENSG00000237753, ENSG00000224087, ADCY5, ZBTB38, RPL21P42,
MIR570, SLC9B1, AC084871.1, SLC44A4, EHMT2-AS1, AC002480.2, RPL7P30, NKAIN3, ENSG00000285971, TRPM6, ACE2, ENSG00000289452, ENSG00000273637, RPE65, LOC101928264, SNORA63, WEE1, PRRG4, ENSG00000255073, ENSG00000279836, ENSG00000255727, ENSG00000257643, TAFA2, IFT43, LINC02288,
B2M, ENSG00000279255, APRT, COPRS, ENSG00000265293, PIK3CDP1, LINC01913, TMSB10, UNC80, ENSG00000279015, ACP3, TRIM2, CYCS, DENND3, AL136141.1, EIF2S3P1, ENSG00000240490, F5, XPR1, ENSG00000289597, ENSG00000242147, EXOC6, ENSG00000279056, ENSG00000280093, CD9,
HDAC7, PRKAB1, AL163534.1, FMN1, ELOF1, ZNF233, ENSG00000242136, TSGA10, ABCA12, NFATC2, IL17RC, ENSG00000288550, ENSG00000290076, LOC101928893, AC126768.1, AC126768.2, AC093523.1, MIR4804, SPMIP10, MICAL1, STEAP2, MIR6854, LOC128071544, AC009656.1, AACS,
ACTN1, MIR2116, ZKSCAN2, ZKSCAN2-DT, INPP5K, CAMKK1, ENSG00000267315, KAT7, AC015819.2, SMIM44, LOC100129434, RN7SL575P, CRLS1, ADARB1, ADA2, ENSG00000242741, ENSG00000226779, LINC02945, LOC124900775, PRKAA1, ENSG00000288911, MAP1B, GRAMD2B, RNU6-253P, ENSG00000225549,
STXBP5-AS1, MIR6838, PDK4, SLC52A2, TAF12, USP33, NUP210L, CRB1, COA6, COA6-AS1, AL731533.1, ANK3, DNMBP-AS1, OR51A4, MIR8070, CLEC2B, AC009268.3, AC025271.3, CX3CL1, NOL11, LOC101927879, MIR4747, ENSG00000236790, ENSG00000217643, VRK2,
ENSG00000271536, AFF3, MCM8-AS1, PHF20, EDEM1, AC026202.3, RBM47, LOC124900180, ENSG00000288637, ENSG00000279264, DHX29, RNF146, TBPL1, AP4M1, ARHGEF10, ENSG00000254034, AC013701.2, FBXL6, CDKN2B-AS1, ENSG00000232743, AC093157.2, HNRNPU, ANO3, ENSG00000261645, SCN3B,
RNU4-86P, ENSG00000272921, BEST3, AC009522.1, ENSG00000258290, RAB20, EEF2K, DRG2, AC015845.2, ENSG00000289371, PTPN2, LDLRAD4-AS1, SIGLEC5, RMDN2, AC068193.1, TMEM127, ENSG00000204253, BLCAP, FRMD4B, STX19, TMEM207, ENSG00000248740, ENSG00000279450, BASP1, BASP1-AS1,
IL31RA, IGIP, LOC105377730, GTPBP2, RNU6-1144P, TRAF3IP2, AC004160.1, BRWD1P3, LOC100506236, LUC7L2, ENSG00000254054, AC084116.1, CDKN2A, PDHA1, GJB1, ENSG00000229447, ENSG00000116652, NHLH2, LINC02971, SCGB2A1, WDR74, ENSG00000290026, GXYLT1, ZC3H7A, CHD9,
AC132825.3, AC087749.2, SNORA60, SNORA71E, RIPK4, ENSG00000289513, GAS2L1, MB, MITF, LOC102724019, ANKUB1, LOC107986281, CSN1S2AP, RASGEF1B, SAP30-DT, ACSL1, MIR3936, AL132875.2, UST, CDK5, AC124067.4, AC233976.2, LOC124905269, DEGS1, PNLIPRP1,
ENSG00000289339, LOC105369515, TAS2R15P, TNS2, ENSG00000279704, TDP1, MIR487A, PYGO1, ENSG00000251209, AC020978.6, ENSG00000279621, MAPRE3, CBFA2T2, HDHD5, HDHD5-AS1, VGLL4, RBMS3-AS2, AC117383.1, DANCR, ENSG00000250277, ENSG00000229717, ENSG00000279139, LINC00240, SUPT3H, ENSG00000285691,
SRP72P2, IGF2R, PSMG3, ENSG00000230192, SLC4A2, ENSG00000248050, ENPP2, AL451127.2, AL357873.1, RNU6-1318P, CSRP1, ESRRG, CD81, SLC22A24, EHBP1L1, ARHGAP32, C1S, R3HDM2, PARP4, DPF3, ENSG00000258628, PAQR5-DT, KRT8P9, THSD4, CMTR2,
AC010531.7, ENSG00000265125, ENSG00000288545, ATP5F1A, PMAIP1, DNAJB1, NR4A2, RNA5SP474, DSTN, SEC22C, NLGN1-AS1, ENSG00000225473, PGCKA1, SLC10A7, GASK1B-AS1, ENSG00000249721, LOC124901020, ENSG00000146147, LINC00472, PRDM1, NHSL1, LOC107986550, TRGJP, TARP, ENSG00000235967,
ENSG00000288985, PEBP4, ELOC, SACK1A-AS1, LINC01591, RNU6-800P, ENSG00000289923, ENSG00000265815, ENSG00000271890, ENSG00000289484, DNM3, CENPF, ARID5B, BCCIP, ENSG00000255288, PLEKHB1, RAB30, AC090503.2, HSP90B1, TTC41P, MIR3652, FBXW8, ENSG00000233460, LOC100420765, ACYP1,
RPL21P13, TLE3, CLEC16A, PPP1CB, ENSG00000286415, AC092567.1, CFLAR, CTNNBL1, ZMYND8, CDH26, ADAMTS9-AS1, CENPU, ERAP2, ENSG00000248752, AC025437.4, AC025437.5, RNU4-12P, INMT, INMT-MINDY4, PON2, RPL17P29, ASAH1, LINC03042, OXR1, TLE1-DT,
OMD, ENSG00000234323, RNF224, PALMD, ATP1B1, AL117350.1, B3GALNT2, PLCE1, SLC18A2, SLC18A2-AS1, LOC105376520, LOC644169, MUC15, SLC25A45, WTAPP1, MRPS35, ENSG00000256377, LINC02388, TCP11L2, LINC00343, DMAC2L, ENSG00000258650, ZC2HC1C, ENSG00000259161, LINC03065,
LOC102723786, RNU7-43P, DHX8, RNU1-108P, AC005828.4, GALK1, MOCOS, HAUS1, ENSG00000264340, ENSG00000269811, ENSG00000279971, RNU6-222P, TMEM150A, RFTN2, AC005104.1, STX16, STX16-NPEPL1, ZBTB20, KCNMB2, AC026726.1, ENSG00000250678, GPLD1, AC011287.1, CYREN, AC083862.3,
LINC01602, CA8, ENSG00000179082, LOC124900275, ENSG00000224988, KDM5C, ENSG00000232848, TTC39A-AS1, AGL, AL158847.1, PMVK, AL451085.1, SRP14P4, CHRM3-AS2, MANCR, ENSG00000289834, ENSG00000271332, RNU2-2, FUT4, TNFRSF1A, HOXC12, RBMS2, MIR4495, AL356413.1, EWSR1P2,
EFCAB11, ENSG00000259053, RPAP1, PHAF1, MYO1D-DT, ENSG00000272164, BIRC5, COSMOC, MIR4530, FLJ33534, CIMIP5, MAPRE3-AS1, IL38, ENSG00000213148, AC093639.2, HECW2-AS1, AL031593.1, ENSG00000224614, CDKN2AIP, AL160262.1, MEI4, NCOA7, AC004921.2, CBLL1, CBLL1-AS1,
MIR5681A, MIR5681B, ENSG00000254182, NSMCE2, LURAP1L-AS1, MTAP, ENSG00000264545, LOC105375992, PHYHD1, AC079171.1, TRIM63, AC241644.2, AL021026.1, PLEKHG6, AEBP2, FAR2-AS1, PRICKLE1, ENSG00000257848, SPATS2, HOXC5, MIR615, ENSG00000289476, GUCY1B2, AL356740.3, SRSF5,
AL357093.1, TUBAP11, HAUS2, LRRC57, ENSG00000285942, CT62, DHX38, TXNL4B, ENSG00000263312, MYO1D, SMAD4, SMIM7, ENSG00000268790, PKP4-AS1, SCYGR5, OVOL2, CST3, LOC101928107, SNRPB2P1, ENSG00000288585, TMPRSS11F, SLC10A6, AC018797.3, MARCHF6, LINC02055,
AL161447.2, IL1RAPL1, SCNN1D, HSPG2, ENSG00000233203, ENSG00000237352, AL513523.4, GS1-204I12.4, CCSER2, GOT1, GOT1-DT, MIR3163, ENSG00000278215, WNT5B, ENSG00000280054, NBEA, AC005225.1, SEMA4B, ABCA15P, ENSG00000275613, ACACA, LOC124904154, GPRC5C, ST6GALNAC1, NPLOC4,
AC024361.1, ENSG00000268564, TMEM91, LIPT1, ENSG00000273155, SLC9A2, UXS1, LIMS1, RNU6-1006P, OSBPL6, LOC124907995, SLC24A3-AS1, MYT1, LINC00161, U73169.1, BBX, MARCHF6-DT, LINC02122, LINC01944, AL359643.2, MAD2L1BP, ENSG00000289045, RGS17, AC004870.4, LRP12,
ZNF189, CTNNBIP1, ENSG00000283234, AL360012.1, RNU11, LYSMD1, ENSG00000290066, JMJD1C, NT5C2, SIK2, AC024940.6, ENSG00000233381, SCAF11, ENSG00000289046, MYRFL, AL121768.1, RPL21P12, ISG20, USP31, MIR4720, ENSG00000290858, ENSG00000275839, MIR5089, ZNF397, INO80C,
ENSG00000267140, ENSG00000289891, ENSG00000255730, ROCK2, RAPGEF4, AL121759.2, ENSG00000224565, RBMX2P1, TTC3, TXNRD2, MIR4761, EHHADH-AS1, ENSG00000197099, ENSG00000289983, SLC26A1, STAP1, GSTCD, CLGN, FBXW7, ENSG00000289054, ENSG00000250159, PCDHB6, EEF1A1, LINC02541, ENSG00000285446,
ARHGAP18, ENSG00000290029, ITPRID1, AKAP9, LOC105375484, TCAF1, BNIP3L, AC027018.1, TRIQK, AL354707.1, AL691420.1, AL592156.2, SYTL5, KRT8P14, USP11, DOCK11, ATPAF1, ENSG00000229332, RGS2-AS1, AL451069.2, SYVN1, AP000943.1, ENSG00000255666, ENSG00000291189, AC136188.1,
PPP1R12A, ACACB, ITM2B, SDR39U1, ENSG00000258744, RPL32P30, ZNF592, ENSG00000283421, ENSG00000260899, ENSG00000272911, TACO1, AP001178.3, AC100778.1, AC100778.4, CALM2, AC018690.1, ENSG00000234177, RN7SL670P, LINC00261, SLC35H1, LOC124904917, KCNG1, ENSG00000281548, CHL1-AS1, SCAP,
USP4, MYLK, SEC62, FHL1P1, SLC7A14-AS1, EIF4G1, FAM131A, AC107067.1, INTS12, ENSG00000280140, KLKB1, ENSG00000272297, CANX, ENSG00000218976, ZNF184, ITPR3, NUDT3, PKIB, KIAA0408, PEX3, ADAT2, PRKAG2-AS2, ZHX1-C8orf76, FBXO32, TUSC1,
AL356133.2, AL360268.2, AL139286.2, FOXJ3, RNVU1-15, RNVU1-21, MIR5087, CHTOP, ENSG00000271853, AL162258.2, BRINP3, RPL7AP8, CASP7, TACC2, F2, BBS1, FAT3, SLC36A4, AC022509.4, CPAP, ENSG00000259068, SLC28A2-AS1, AC051619.11, AC105429.1, MYO18A,
NF1, LOC124904138, LINC01497, SNHG16, AC015802.4, NDUFV2, ZNF532, BCL2, ENSG00000290100, REL, REL-DT, ICA1L, HDAC4, ENSG00000227702, IP6K2, PHLDB2, NCEH1, AC108667.2, RNU4-91P, ENSG00000234548, LIMCH1, FAM81B, WDR36, AC008572.1, ZNF474-AS1,
MIR1303, RRAGD, FAXC, RNU6-527P, ADGRG6, ENSG00000213875, HIP1, FEZF1, FEZF1-AS1, KLHDC10, MIR490, AC073314.1, GDAP1, CRISPLD1, ENSG00000233846, SPATA31B1P, CTNNAL1, MIR3621, RPL19P20, MIR361, CASZ1, ZDHHC18, AGO3, CITED4, SNORD38A,
SNORD38B, CDKN2C, STXBP3, RNVU1-14, AC245014.3, TARS2, IGSF9, LHX4, BRINP3-DT, AC096631.1, KISS1, RN7SL445P, LOC124902439, ENSG00000279982, PNPLA2, LOC102723838, AP003062.2, ENSG00000256748, AC008250.2, TSPAN8, LINC02985, TRAV38-2DV8, PLEK2, ZNF106, ABCA3,
ABCA17P, ENSG00000233090, PEMT, ENSG00000264488, RIOK3, MIR924HG, SMAD2, DPP9, AC024575.1, ENSG00000269516, TRAPPC12, SOS1, PUS10, RNU2-63P, LOC105374852, SCTR, NRSN2, BFSP1, ZNRF3-AS1, ENSG00000229999, WBP2NL, ENSG00000241990, PARP9, DTX3L, LINC01471,
PLOD2, COMMD2, LINC02052, GMPSP1, CWH43, MRPL1, LIN54, KLHL2, AC019193.2, SSBP2, CAST, ENSG00000250244, ENSG00000230570, IP6K3, ENSG00000279942, MTRF1L, MDFIC, MIR4287, CIBAR1-DT, TRBV21OR9-2, TLE1, WDR38, LRRC26, NEGR1, SYDE2,
CFHR5, ATF3, ENSG00000214549, SIRT3, SLC39A13, ENSG00000270269, STIP1, ENSG00000289486, DPP3, ENSG00000255517, ENSG00000239559, FOLR1-AS1, C2CD5, AC004466.3, ENSG00000257649, LINC01072, SGPP1, UBE3A, PARP16, CTSH, BLM, ENSG00000262097, AC007342.1, RNU11-2P, TMEM98,
C17orf58, AP005057.1, AP005262.2, RTTN, LOC105372180, ENSG00000266844, GYS1, RUVBL2, AC012307.1, RPL19P4, AC009961.1, RNU6-651P, AL354984.1, UBE2E2, UBE2E2-DT, SS18L2, RNA5SP160, HNRNPD, ENSG00000272677, USP38, ENSG00000288998, SLC25A4, ENSG00000280251, LIFR, PDE4D,
NREP, LOC124901048, LOC105379158, ENSG00000254186, RNF130, ZFP62, AL591135.2, SRSF12, RNA5SP221, RAB32, ENSG00000288520, CNKSR3, LOC101928868, ANK1, ENSG00000254687, AC022634.2, LINC00536, ENSG00000288876, RNU6-1260P, LHX2-AS1, RBMY2MP, LINC01777, AC119677.1, MOV10, AL049825.1,
KMO, NET1, RTKN2, ENSG00000288938, AC063960.1, PSMD13, CRACR2B, OR11G2, TRAJ31, FOXG1, ENSG00000271484, TRPM1, ENSG00000259572, ENSG00000259215, ENSG00000285667, CRTC3-AS1, ZFPM1, SMG8, DYM, LINC00665, PLEKHG2, COX7A2L, AC092839.2, NAGK, AC007881.3,
EIF2AK3, SULT1C4, GCC2-AS1, DARS1, ENSG00000279876, NOSTRIN, MLPH, ENSG00000289261, NRSN2-AS1, TBC1D20, TFF1, ENSG00000235159, ENSG00000289044, SLC6A6, LRRC31, LOC105374235, ENSG00000279859, S100P, ENSG00000287534, TMEM154, PIK3R1, AC074131.1, SAR1B, ENSG00000282804, AL360178.2,
ENSG00000219487, TMEM106B, AC007036.1, TRGC1, SUGCT-AS1, GSAP, PHTF2, PTK2B, ST18-AS3, EYA1, RPS5P5, NFIB, NDUFB6, ENSG00000290644, ALDOB, ENSG00000270982, RPL31P43, LINC01451, BX255925.4, VCF2, PEX10, RNA5SP40, CDC42, PHC2, KCNQ4,
ITGB3BP, EFCAB7, RPL19P3, SAMD13, ENSG00000224566, RAB4A-AS1, ZMYND11, ENSG00000289920, PBLD, DDIT4-AS1, PIK3AP1, NR1H3, ENSG00000254801, SCGB1D2, FCHSD2, ATF7IP, ITPR2, NACA, RPL14P1, SLC5A8, ALDH1L2, EIF4A1P7, CSNK1A1L, ENSG00000289010, PALS1,
ENSG00000259286, SH3GL3, CHD2, MIR3175, SSTR5, TMEM265, STX8, CUEDC1, CDK3, AC111182.1, AP005131.4, AC009835.1, AC090241.3, MRO, ENSG00000279221, CLPP, AC011491.3, OR7C1, OR7A5, COQ8B, ZSCAN22, LOC105372480, HSPD1, CMKLR2, ENSG00000235993,
SH3BP4, COPS9, RPL21P2, ENSG00000229766, KIAA1755, ENSG00000285144, LOC149684, OPRL1, RGS19, PIGP, PHF7, ENSG00000244286, LMLN, ENSG00000250986, CFAP184-OT1, CHIC2, MTHFD2L, AC093677.2, ADH4, SPRY1, ENSG00000283355, ENSG00000249359, PLPP1, RN7SKP68, AC093295.1,
HMGXB3, BNIP3P11, MAGI2, DBF4, SLC25A40, HYAL4, KCTD9, TACC1, RPL24P8, RNU1-142P, CYSLTR1, ENSG00000237331, RNU6-122P, RNU6-37P, KDM1A, TEX46, TXLNA, FAM151A, ENSG00000236646, ENSG00000163156, ENSG00000227181, C1orf21, C1orf21-DT, TMEM9, RCOR3,
RNU6-1167P, A1CF, DDIT4, LINC02870, ENSG00000288852, ENSG00000288975, RNU7-60P, PPIAP44, SLC61A1, PHLDA1, LOC124903074, ENSG00000288102, ENSG00000257847, WASHC4, AC125603.3, ENSG00000285160, ENSG00000234267, AL133304.1, LOC112268136, DIO2, GPR176, ZNF280D, CORO2B, SSTR5-AS1, NTHL1,
TSC2, RFFL, AC243773.2, STAT3, AC127496.4, SLC16A3, MYL12B, RPL34P32, RPS4XP18, ZNF737, ZNF546, MIR6799, TACR1-AS1, RANBP2, ENSG00000288791, CYP27A1, NUCLEOLIN, MIR4786, SNAI1, NELFCD, ENSG00000285091, DYRK1A, PRRT3-AS1, RFTN1, ENSG00000232455,
CRIPTO, ENSG00000242816, ZNF148, ENSG00000289324, AMOTL2, ENSG00000227709, FNDC3B, GRK4, USP53, ENSG00000178636, LOC124900957, ANXA2R, ADGRV1, AC009126.1, MCC, LOX, TUBB2BP1, AL080313.1, LOC105374943, OR2J3, DINOL, SESN1, CEP57L1, ENSG00000272714, ENPP3,
ENSG00000234147, MIR548N, SEMA3E, CALD1, AC104051.1, CHMP4C, ENSG00000253633, FRMD3, LOC112268032, XPA, ARHGAP6, REPS2, BX284668.6, ENSG00000290122, NSUN4, SCP2, CERS2, SCARNA4, MIR4427, LINC01354, PLEKHA1, AC013549.3, SORL1, NTM-AS3, PLEKHA5,
ENSG00000273015, HOXC6, MYO1A, PLEKHG7, RPL21P105, JKAMP, L3HYPDH, BDKRB2, ENSG00000258691, ENSG00000259669, FBXO22, RPL21P116, ERI2, RBBP6, CES4A, ENSG00000289415, ENSG00000279757, RHOT1, LINC02097, RPL38, H3-3B, ENSG00000280380, CCDC102B, ENSG00000289131, ENSG00000267775,
SCGB2B2, POU2F2, ENSG00000254887, KLK3, ENSG00000289102, ZNF444, CHN1, RPL9P14, CST2, AL021578.1, MIMS2, TFAP2C, ENSG00000214976, NKIRAS1, TMEM115, ITGB5, SERP1, AHSG, AFAP1, AREG, PGRMC2, AC010425.1, TMEM63B, DST, DSE,
TMEM248, KANK1, AL355672.1, ENSG00000289185, LOC158434, AL360268.1, TBX22, C1orf216, ELOVL1, ENSG00000236200, ST3GAL3, EPS15-AS1, ARHGAP29, AL513523.3, KHDC4, C1orf226, ENSG00000228238, BLNK, OPALIN, DENND2B, CHRM1-AS1, KRTAP5-14P, NDUFC2, NDUFC2-KCTD14, BIRC2,
ENSG00000256972, AP000465.1, CCDC77, MIR7851, SPRYD3, ENSG00000257839, SBNO1-AS1, ENSG00000196593, GAPDHP22, GRTP1-AS1, LINC00454, PYGL, AC013640.1, IQCH-AS1, ENSG00000259532, LOXL1-AS1, LOC124900361, WDR93, PEX11A, VPS35L, METTL9, FTO, RNU6-1110P, ENSG00000260914, FAM222B,
TP53I13, ENSG00000290082, ENSG00000289729, LINC01482, ENSG00000263551, ENSG00000266955, STAP2, XDH, CXCR4, PLEKHM3, RIPOR3, MRPL39, IGLVV-66, OSBP2, GCAT, AC066585.1, RNU6-1024P, GNAI2, EIF4E3, MTCO3P47, NSUN3, DHFR2, ENSG00000240471, SLITRK3, N4BP2,
ENSG00000205794, ENSG00000249942, HELQ, MRPS18C, SGMS2, AC093599.1, AC034223.1, RPL37P25, JMY, ENSG00000224032, SNORA13, LINC02240, ENSG00000277859, ENSG00000289731, MGAT1, LINC00847, HEIH, H2AC9P, ENSG00000287089, PLA2G7, RPL35AP18, RPL7AP35, FIG4, AK9, MED23,
HBS1L, ABCB5, AC023669.1, SYPL1, XRCC2, ANGPT2, ENSG00000248538, AC025062.3, CSGALNACT1-AS1, GNRH1, TRIM35, LYN, ZNF706, ENSG00000275905, PLEC, CORO2A, ENSG00000169253, AMMECR1, ZNF185, ERRFI1, ARID1A, SHC1, DCST1, LMNA, LINC01353,
RRP15, SPRTN, EXOC8, MYPN, ENSG00000254454, ENSG00000289259, LINC02703, ACSM4, ENSG00000202187, KRT8, ENSG00000273046, ENSG00000258033, SACS, LINC02343, OR11G1P, KLHDC2, ATOSA, MINDY2, AAGAB, ENSG00000259646, ENSG00000245768, AC018557.2, TRIM37, LOC124904039, MAP2K6,
MYL12A, MIR4527HG, AC105105.4, ZNF570, ZNF569, AC018685.3, ENSG00000225642, AC016995.1, EIF2AK3-DT, ENSG00000235491, ARL5A, ENSG00000288866, PMS1, ORMDL1, NABP1, ENSG00000288900, PIKFYVE, ENSG00000244528, AAR2, ENSG00000168746, AGPAT3, ENSG00000215493, AC093496.1, ENSG00000289558, CGGBP1,
MSL2, ARHGEF26, ARHGEF26-AS1, AC112770.1, AC007823.1, RNA5SP150, ENSG00000223117, RGS12, SOD3, NUP54, ENSG00000286074, HPSE, AFF1, KRT19P3, ENSG00000151611, ENSG00000285804, ENSG00000289639, ARRDC3-AS1, ENSG00000248350, TRIM36, CEP120, SNORD63, SPINK13, TENM2, H2BC5,
ATAT1, PGM3, NUP43, AC093627.7, TRGV11, SDHAF3, ENSG00000254623, ENSG00000253670, JPH1, LOC124901966, LOC100419762, ATAD2, CCAT2, DMRT1, ENSG00000232946, LOC124900285, AL590705.1, ENSG00000254483, SUGT1P4-STRA6LP, ENSG00000235901, ENSG00000198454, FAM199X, ENSG00000271123, ATP13A2, ENSG00000288636,
ZMPSTE24, ENSG00000259943, EIF2B3, EFCAB14, ENSG00000291246, FAF1, HSD52, ENSG00000267561, LOC100421273, ENSG00000230434, PLPPR4, SLC35A3, AC118553.1, ENSG00000283761, AL356488.2, SCARNA2, RNVU1-22, DCST2, EFNA3, HDGF, ENSG00000227243, SDE2, ENSG00000289341, ENKUR, RAB18,
PRKG1, ZNF503-AS2, RNY3P12, ZNF518A, AC021037.1, TRIM8, KBTBD4, NDUFS3, MALAT1, LTBP3, DEFB108B, ENSG00000279454, ENSG00000245552, CRYAB, RBM7, C11orf71, ENSG00000255663, ENSG00000290668, LINC02706, RAD52, AC005906.2, MANSC1, AC023511.3, HOXC4, LINC02882,
LUM, MRPS31, COG3, ENSG00000225870, RPGRIP1, RNU6-1277P, ESR2, AL161756.1, ANGEL1, AL138478.1, TTC7B-AS1, LINC02287, SERPINA6, MIR543, MKRN3, ENSG00000271078, C15orf61, ENSG00000278408, HDDC3, REXO5, PMP22, IKZF3, ENSG00000262879, HOXB13, ENSG00000279069

Transcription factor: AR (androgen receptor)
